Compound: WAY-334810
Species: Homo sapiens
Database: Probes & Drugs

Targets (4):
- ALDH1A1 (aldehyde dehydrogenase 1 family member A1): biochemical pActivity 6.95
- ALOX15 (arachidonate 15-lipoxygenase): biochemical pActivity 4.5
- HTT (huntingtin): biochemical pActivity 5.55
- TSHR (thyroid stimulating hormone receptor): biochemical pActivity 4.7
